# Deadenylation of mRNA

Organism: Homo sapiens
Source: miEAA, miRPathDB Reactome mature

microRNAs (3):
hsa-let-7b-5p, hsa-miR-423-3p, hsa-miR-744-5p
